WP_VITAMIN_A1_AND_A5_X_PATHWAYS
Homo sapiens, MSigDB 2026.2.Hs, WikiPathways

Vitamin A1 and A5 X pathways

Exact source: WP5397

Members (6):
RARA RARB RARG RXRA RXRB RXRG
